PMC3938679-pone.0090284.s007.pdf-22-ZBTB20 ZBTB20
Homo sapiens, Enrichr library Rummagene transcription factors

Study: PMC3938679
Set type: gene sets mined from supplementary tables of open-access papers
Resource: https://rummagene.com/

Genes (127):
RAB22A, ROCK1, DENND5A, MAPK12, MRPL24, NBN, OVOL2, ALDH1B1, NEDD4L, RTP4, NUP133, COL1A1, SARAF, XK, LMF2, OTUB1, BCOR, CPD, SLC25A15, LEF1, EXOSC9, ANP32A, POMT1, RHOD, F3,
MR1, QTRT1, NUP155, SREBF1, CCDC88A, LRPPRC, MTMR9, ADORA2B, PSMB9, ZEB1, MYNN, SPCS3, CYB561D2, MDN1, POGLUT2, CEP104, NOTCH3, GBP2, ZNF146, TMEM45A, ELMO2, ABCC3, KARS1, RND3, SS18,
NF1, GBP3, PPP1R12A, SLC16A4, RBCK1, RIOX2, PARP2, FLI1, NPEPPS, CAPN3, METTL22, ANP32CP, TPM1, LLGL2, AXL, TGFB2, NPAS2, NUMB, PPAT, CSTF2T, TYMS, ZNF670, MMP19, MAX, SCRN1,
TTC3, WSB1, SOCS5, CRY1, ADSL, MUTYH, MEX3C, KIF5B, SORBS2, MPHOSPH9, APLP2, TMED10, JUN, SNTB2, NRF1, ZC3H14, SYNGR2, TUBG2, SYNCRIP, RESF1, PSMA2, GGH, TGFBR3, OBSL1, ZYX,
NFIB, ERAP1, WDHD1, TOP2B, IL13RA1, FASN, CUL5, CAMKK2, CASP5, LMO2, RMDN3, HOOK3, IMPDH1, APMAP, HADH, AGAP1, SLC43A1, PPP1R8, GBP1, CASP4, PARP3, ABCA1, PEG10, RYK, THUMPD1,
CTNNBL1, ZNF692
